Organism: Homo sapiens
Source: Enrichr library Rummagene transcription factors
Set type: gene sets mined from supplementary tables of open-access papers
Resource: https://rummagene.com/

Genes (192):
CT45A2 CCL4 CTSS MMRN1 CYRIA HAS2 REG1B SRPX CD163 KIR2DS4 MS4A7 SAA1 SFRP2 LGALS1 CLEC3A CYP11A1 MS4A4E IGLL5 LILRB1 KIR2DP1 CD33 SFRP4 CCL3L1 REG1A LRRN3
NR4A3 CXCL10 PRPS1L1 GGT5 SLAMF7 MFAP5 CCL3L3 C3AR1 CSF3 MYBPC1 C1QB KIR2DS3 CT45A5 FAP CCL18 LRRC25 MAGEB6 MEOX1 SRGN KIR3DS1 VSIG4 KIR2DL5B KIR2DL4 IGFBP6 FABP5
FBLN2 FABP5P3 CC2D2B ACTA1 KIR2DS2 LILRB2 RNASE6 C1R TREM2 NCF1B KIR2DS5 STEAP4 CT45A1 CCL19 KIR2DL5A PTCHD4 EGR3 MYH1 ULBP1 CRLF1 CCDC80 HBB RARRES1 WNT11 PRRX1
KIAA1210 HLA-DRB5 LYZ METTL21C TYROBP RPL10L CT45A9 PLIN1 HLA-DRB1 OGN CT45A8 DUSP2 TREM1 LILRA6 KIR2DS1 IFNE FCER1G TIMP1 CCL2 LILRA2 MTHFD1L CHIT1 ISG20 LILRA1 MZB1
RGS1 KIR2DL1 LILRA4 ULBP2 CCL4L1 CXCL9 HLA-DRB4 SAA2 SPATC1 SMIM29 CFAP126 CSTA CFD GPR171 FBN1 MYL1 C1QC CT45A6 NCF1C LYVE1 OMD CCL3 ADIPOQ C1S CD3D
KIR3DL2 LILRA3 POU2AF1 POPDC3 CYBRD1 LILRB5 CD38 CCL4L2 CPXM1 CKAP2 KIR2DL2 NINJ2 KIR3DL3 NCF1 HBD SERPINF1 PRR19 CT45A10 CT45A7 CAPNS2 CD14 CENPM MFAP4 TMEM45A FABP4
CTHRC1 IL6 BCL2A1 IGLL1 KCNN1 CT45A3 RPE65 XIRP1 ADAMDEC1 CD52 KIR2DL3 FCGR3A GREM1 KIR3DP1 MARCO SIGLEC6 KIR3DL1 TNMD CPA3 FGG LEP MMP3 COMP C1QA NT5C1A
PDGFRL MS4A4A TNFRSF17 SLC2A6 HLA-DRB3 NCF4 OR6A2 MAGEB6B TMEM102 FCGR3B TIMP4 TNFAIP6 PLA2G2A JCHAIN MYOC ULBP3 NLRP5

Set: PMC5577301-in-17-237-s001.xls-AR Upregulated DEGs-Kidney GSE9493 GENE AR
Study: PMC5577301, GSE9493
